familial adenomatous polyposis
Rattus norvegicus, Alliance of Genome Resources disease annotations

An intestinal disease that is characterized by predisposition to colon cancer.

Identifier: DOID:0050424
Synonyms: adenomatous colonic polyposis; adenomatous intestinal polyposis; adenomatous polyposis coli; Adenomatous Polyposis Colus; Adenomatous Polyposis of the Colon; APC
Parent terms: is a autosomal genetic disease; is a Cronkhite-Canada syndrome; is a Adenomatous Polyps; is a Hereditary Neoplastic Syndromes; is a Colorectal Neoplasms
Child terms with annotated genes: familial adenomatous polyposis 1 (2); familial adenomatous polyposis 2 (1); familial adenomatous polyposis 3 (1); familial adenomatous polyposis 4 (1); hereditary desmoid disease (1); hereditary mixed polyposis syndrome (1)
Evidence codes: IEA electronic annotation; IMP mutant phenotype

Associated genes (10):
- Csnk1d (casein kinase 1, delta): implicated via orthology, IEA based on HRR25 (Sce)
- Mutyh (mutY DNA glycosylase): implicated via orthology, IEA based on MUTYH (Hsa)
- Csnk1a1 (casein kinase 1, alpha 1): implicated via orthology, IEA based on HRR25 (Sce)
- Ihh (Indian hedgehog signaling molecule): marker via orthology, IEA based on IHH (Hsa)
- Apc (APC regulator of WNT signaling pathway): implicated, IMP PMID:17360473; IMP (Apc<Pirc>) PMID:17360473 | implicated via orthology, IEA based on Apc (Mmu)
- Plcg1 (phospholipase C, gamma 1): marker via orthology, IEA based on PLCG1 (Hsa)
- Mir155 (microRNA 155): marker via orthology, IEA based on MIR155 (Hsa)
- Rnf43 (ring finger protein 43): implicated via orthology, IEA based on RNF43 (Hsa)
- Axin2 (axin 2): marker via orthology, IEA based on AXIN2 (Hsa)
- Csnk1e (casein kinase 1, epsilon): implicated via orthology, IEA based on HRR25 (Sce)

Further genes annotated to more specific terms (4):
- Msh3 (mutS homolog 3)
- Apc2 (APC regulator of WNT signaling pathway 2)
- Bmpr1a (bone morphogenetic protein receptor type 1A)
- Nthl1 (nth-like DNA glycosylase 1)
